muscle (part 2 of 2)
Danio rerio, Alliance of Genome Resources curated wild-type expression

Portion of tissue composed of contractile fibers.

Identifier: ZFA:0005145
Synonyms: muscles
Parent terms: is a portion of tissue; part of musculature system
Child terms with annotated genes: infracarinalis (1); superficial lateralis (4); supracarinalis (3); medial rectus (13); dorsal rectus (6); hypaxialis (6); lateral rectus (8); ventral rectus (8); dorsal oblique extraocular muscle (8); ventral oblique extraocular muscle (10); myotome (900); epaxial myotome region (6); hypaxial myotome region (106); head muscle (89); smooth muscle (10); skeletal muscle (394); cardiac muscle (99); ventral intermandibularis anterior (12); ventral intermandibularis posterior (14); muscle cell (225)
Aspect: zebrafish anatomy
Further genes annotated only to more specific terms: 1132

Genes expressed here, continued:
- kitlgb: (Adult, RT-PCR) PMID:20200213
- kl: (Adult, RT-PCR) PMID:21725870
- klhl41a: (Pharyngula:Prim-5, RNA in situ) PMID:24268659
- lamp1a: (Adult, RT-PCR) PMID:32686823
- lamp1b: (Adult, RT-PCR) PMID:32686823
- lasp1: (Adult, western) PMID:36672776; (Adult, immunohistochemistry) PMID:36672776
- lats1 (large tumor suppressor kinase 1): (Adult, RT-PCR) PMID:19842174
- lats2: (Adult, RT-PCR) PMID:19842174
- ldha: (Adult, RT-PCR) PMID:19709642
- lepa: (Adult, RT-PCR) PMID:35040951
- lepb: (Adult, RT-PCR) PMID:35040951
- lepr: (Adult, RT-PCR) PMID:19941865; (Adult, RT-PCR) PMID:35040951
- lipca: (Adult, RT-PCR) PMID:24905963
- loxa: (Larval:Protruding-mouth, RNA in situ) PMID:18467084; (Hatching:Long-pec, RNA in situ) PMID:18467084
- lpar1 (lysophosphatidic acid receptor 1): (Adult, RT-PCR) PMID:18606866
- lrrk2: (Adult, RT-PCR) PMID:20421934; (Adult, western) PMID:20421934; 1 more
- lsm8: (Adult, RT-PCR) PMID:26227973
- lta: (Adult, RT-PCR) PMID:24269726
- ly86: (Adult, RT-PCR) PMID:27402697; (Adult, RT-PCR) PMID:25681741
- lygl1: (Adult, RT-PCR) PMID:36551460
- lygl2: (Adult, RT-PCR) PMID:36551460
- lyz: (Adult, RT-PCR) PMID:36551460
- lztfl1: (Juvenile:Days 45-89, RT-PCR) PMID:31293455
- malat1: (Adult, RT-PCR) PMID:31043511; (Adult, RT-PCR) PMID:30248354
- mapda: (Adult, RT-PCR) PMID:17950365
- mapk3: (Adult, RT-PCR) PMID:17999625
- mbnl1: (Adult, RT-PCR) PMID:18606240
- mbnl2 (muscleblind-like splicing regulator 2): (Adult, RT-PCR) PMID:18606240
- mbnl3: (Adult, RT-PCR) PMID:18606240
- mboat4: (Adult, RT-PCR) PMID:26226634
- mc1r: (Adult, RT-PCR) PMID:20980662
- mecp2 (methyl CpG binding protein 2): (Adult, RT-PCR)
- mef2ca: (Adult, RT-PCR) PMID:26705761; (Pharyngula:Prim-5, RNA in situ) PMID:24844180
- mef2cb (myocyte enhancer factor 2cb): (Adult, RT-PCR) PMID:26705761
- mfn2: (Adult, RT-PCR) PMID:31824944
- mir206-1: (Segmentation:20-25 somites, RNA in situ) PMID:20236986
- mir214a: (Adult, RT-PCR) PMID:29487295
- mir2188: (Adult, RT-PCR) PMID:19397817
- mir2189: (Adult, RT-PCR) PMID:19397817
- mir223: (Adult, RT-PCR) PMID:25869932
- mir429b: (Adult, RT-PCR) PMID:19397817
- mkrn1: (Adult, RT-PCR) PMID:21172006
- mkrn2: (Adult, RT-PCR) PMID:21172006
- mkrn4: (Adult, RT-PCR) PMID:21172006
- mkxa: (Adult, RT-PCR) PMID:20014404
- mmp9: (Adult, RT-PCR) PMID:32686823
- mrap2a: (Adult, RT-PCR) PMID:20138960
- mrap2b: (Adult, RT-PCR) PMID:20138960
- mrc1b: (Adult, RT-PCR) PMID:25988382
- mstna (myostatin a): (Adult, western) PMID:19635460
- mstnb: (Adult, RT-PCR) PMID:31952464; (Adult, RT-PCR) PMID:32686823; 3 more
- mt-atp6 (ATP synthase 6, mitochondrial): (Adult, RT-PCR) PMID:37240290
- mt-co1: (Adult, RT-PCR) PMID:37240290
- mt-co2 (cytochrome c oxidase II, mitochondrial): (Adult, RT-PCR) PMID:37240290
- mt-cyb (cytochrome b, mitochondrial): (Adult, RT-PCR) PMID:37240290
- mt-nd4 (NADH dehydrogenase 4, mitochondrial): (Adult, RT-PCR) PMID:37240290
- mt-nd5: (Adult, RT-PCR) PMID:37240290
- mt2: (Adult, RT-PCR) PMID:26571427
- mtbl: (Adult, RT-PCR) PMID:26571427
- mtch2: (Adult, RT-PCR) PMID:27468124
- mthfr: (Juvenile:Days 30-44, RT-PCR) PMID:38324257
- mtm1: (Pharyngula:Prim-5, RNA in situ) PMID:19197364
- mtor (mechanistic target of rapamycin kinase): (Adult, RT-PCR) PMID:32710562
- mxa: (Adult, RT-PCR) PMID:27856326
- mxd3: (Adult, RT-PCR) PMID:34943942
- myd88: (Adult, RT-PCR) PMID:27856326
- myf5: (Adult, RT-PCR) PMID:27458428
- myf6: (Adult, RT-PCR) PMID:27458428
- myhz1.1: (Hatching:Long-pec, RNA in situ) PMID:23789100
- myhz2: (Hatching:Long-pec, RNA in situ) PMID:23789100
- myl2a (myosin, light chain 2a, regulatory, cardiac, slow): (Adult, RT-PCR) PMID:29738878
- myl2b: (Adult, RT-PCR) PMID:29738878
- myl7: (Hatching:Long-pec, RNA in situ) PMID:23789100
- myod1: (Pharyngula:Prim-5, RNA in situ) PMID:25124741; (Pharyngula:Prim-5, RNA in situ) PMID:21610036; 10 more
- myog: (Hatching:Long-pec, RNA in situ) PMID:21288905; (Larval:Protruding-mouth, RNA in situ) PMID:29986156; 4 more
- naa80: (Adult, RT-PCR) PMID:39384430
- naxd: (Adult, RT-PCR) PMID:41621837
- naxe: (Adult, RT-PCR) PMID:41621837
- ncor1 (nuclear receptor corepressor 1): (Adult, RT-PCR) PMID:27756201
- ncor2: (Adult, RT-PCR) PMID:26289800; (Adult, RT-PCR) PMID:27756201
- ncstn: (Adult, RT-PCR) PMID:25940938
- ndufb8: (Adult, RT-PCR) PMID:37240290
- ndufs1: (Adult, RT-PCR) PMID:37240290
- nell3: (Adult, RT-PCR) PMID:35691514
- neu1: (Adult, RT-PCR) PMID:32686823
- neu3.1: (Adult, RT-PCR) PMID:32686823
- neu3.2: (Adult, RT-PCR) PMID:32686823
- neu3.4: (Adult, RT-PCR) PMID:32686823
- neu3.5 (sialidase 3 (membrane sialidase), tandem duplicate 5): (Adult, RT-PCR) PMID:32686823
- neu4: (Adult, RT-PCR) PMID:32686823
- nfixa: (Adult, RT-PCR) PMID:23482488
- nfixb: (Adult, RT-PCR) PMID:23482488
- nipsnap1: (Adult, western) PMID:30982665
- nkl.1 (NK-lysin tandem duplicate 1): (Adult, RT-PCR) PMID:25813149
- nkl.2: (Adult, RT-PCR) PMID:25813149
- nkl.3: (Adult, RT-PCR) PMID:25813149
- nkl.4 (NK-lysin tandem duplicate 4): (Adult, RT-PCR) PMID:25813149
- nkx1-2a: (Adult, RT-PCR) PMID:38798028
- nlgn1: (Adult, RT-PCR) PMID:20034102
- nlgn2b: (Adult, RT-PCR) PMID:20034102
- nlgn3b (neuroligin 3b): (Adult, RT-PCR) PMID:20034102
- nlgn4xa (neuroligin 4 X-linked a): (Adult, RT-PCR) PMID:20034102
- nlgn4xb: (Adult, RT-PCR) PMID:20034102
- nlrp1: (Adult, RT-PCR) PMID:30150286
- nme2a: (Adult, RT-PCR) PMID:19852809
- nme2b.1: (Adult, RT-PCR) PMID:19852809
- nme2b.2: (Adult, RT-PCR) PMID:19852809
- nme3: (Adult, RT-PCR) PMID:19852809
- nme6: (Adult, RT-PCR) PMID:19852809
- nme7: (Adult, RT-PCR) PMID:19852809
- nms: (Adult, RT-PCR) PMID:26415865
- nod2: (Adult, RT-PCR) PMID:27856326
- nomo: (Adult, RT-PCR) PMID:30539698
- nos2a: (Adult, RT-PCR) PMID:19501636
- nos2b: (Adult, RT-PCR) PMID:19501636
- npc1: (Adult, RT-PCR) PMID:29897878
- npc2.1: (Adult, RT-PCR) PMID:33986646
- npl: (Segmentation:14-19 somites, RNA in situ) PMID:30568043
- npm2b: (Juvenile:Days 45-89, RT-PCR) PMID:25009208
- npr1a (natriuretic peptide receptor 1a): (Adult, RT-PCR) PMID:30018004
- npr1b: (Adult, RT-PCR) PMID:30018004
- npr2: (Adult, RT-PCR) PMID:30018004
- npr3: (Adult, RT-PCR) PMID:30018004
- npy: (Adult, RT-PCR) PMID:23508731
- npy2r: (Adult, RT-PCR) PMID:23508731
- npy4r: (Adult, RT-PCR) PMID:23508731
- npy7r: (Adult, RT-PCR) PMID:23508731
- npy8ar: (Adult, RT-PCR) PMID:23508731
- npy8br: (Adult, RT-PCR) PMID:23508731
- nqo1: (Adult, RT-PCR) PMID:32889095
- nr3c1: (Adult, RT-PCR) PMID:18096659; (Adult, RT-PCR) PMID:21887296
- nr3c2: (Adult, RT-PCR) PMID:21887296
- nsfb: (Adult, RT-PCR) PMID:22073277
- nucb2a: (Adult, RT-PCR) PMID:25260251
- nucb2b: (Adult, RT-PCR) PMID:25260251
- nup133: (Adult, RT-PCR) PMID:30427554
- nup214: (Adult, RT-PCR) PMID:31186352
- nupr1b: (Adult, RT-PCR) PMID:20036747
- oclna: (Adult, RT-PCR) PMID:20553723
- oclnb: (Adult, RT-PCR) PMID:20553723
- ocrl: (Adult, RT-PCR) PMID:22210625
- opn1lw1: (Adult, expression assay) PMID:26450929
- opn1lw2: (Adult, expression assay) PMID:26450929
- opn1mw1: (Adult, expression assay) PMID:26450929
- opn1mw3: (Adult, expression assay) PMID:26450929
- opn1mw4: (Adult, expression assay) PMID:26450929
- opn1sw1 (opsin 1 (cone pigments), short-wave-sensitive 1): (Adult, expression assay) PMID:26450929
- opn1sw2: (Adult, expression assay) PMID:26450929
- opn3: (Adult, expression assay) PMID:26450929
- opn4.1: (Adult, expression assay) PMID:26450929
- opn4b: (Adult, expression assay) PMID:26450929
- opn4xa (opsin 4xa): (Adult, expression assay) PMID:26450929
- opn4xb: (Adult, expression assay) PMID:26450929
- opn5: (Adult, expression assay) PMID:26450929
- opn6a: (Adult, expression assay) PMID:26450929
- opn7a: (Adult, expression assay) PMID:26450929
- opn7c: (Adult, expression assay) PMID:26450929
- opn7d: (Adult, expression assay) PMID:26450929
- opn8a: (Adult, expression assay) PMID:26450929
- opn8b: (Adult, expression assay) PMID:26450929
- opn9: (Adult, expression assay) PMID:26450929
- oprd1b: (Segmentation:26+ somites, RNA in situ) PMID:18082336; (Segmentation:20-25 somites, RNA in situ) PMID:18082336
- oprl1: (Adult, RT-PCR) PMID:21247980
- optn: (Adult, RT-PCR) PMID:36037528
- or109-6: (Larval:Days 7-13, RNA in situ) PMID:36944644
- or30bu1: (Larval:Days 7-13, RNA in situ) PMID:36944644
- or30bv1: (Larval:Days 7-13, RNA in situ) PMID:36944644
- or90j1: (Larval:Days 7-13, RNA in situ) PMID:36944644
- or93a7: (Larval:Days 7-13, RNA in situ) PMID:36944644
- otc: (Adult, RT-PCR) PMID:23576614
- otud6b: (Adult, RT-PCR) PMID:34183367
- oxr1a: (Adult, RT-PCR) PMID:32987694
- oxt: (Adult, RT-PCR) PMID:21104292
- oxtra (oxytocin receptor a): (Adult, RT-PCR) PMID:21104292
- oxtrb: (Adult, RT-PCR) PMID:21104292
- p2rx5: (Pharyngula:Prim-5, RNA in situ) PMID:18850305
- p4htmb: (Adult, RT-PCR) PMID:20952382
- pacsin1a: (Adult, RT-PCR) PMID:35616009
- pacsin1b: (Adult, RT-PCR) PMID:35616009
- pacsin2: (Adult, RT-PCR) PMID:35616009
- pacsin3: (Adult, RT-PCR) PMID:35616009
- pafah1b1a: (Adult, RT-PCR) PMID:19657569
- pafah1b1b: (Adult, RT-PCR) PMID:19657569
- panx1a: (Adult, RT-PCR) PMID:18649188; (Adult, RT-PCR) PMID:22922822
- panx1b (pannexin 1b): (Adult, RT-PCR) PMID:22922822
- panx3: (Adult, RT-PCR) PMID:22922822
- pappa2: (Adult, RT-PCR) PMID:25236600
- pappab: (Adult, RT-PCR) PMID:23430244
- paqr7b: (Juvenile:Days 45-89, western) PMID:18957293
- paqr8: (Juvenile:Days 45-89, western) PMID:18957293
- parapinopsina: (Adult, expression assay) PMID:26450929
- parapinopsinb: (Adult, expression assay) PMID:26450929
- parlb: (Adult, RT-PCR) PMID:22506991
- pax3a: (Adult, RT-PCR) PMID:27458428
- pax7a: (Adult, RT-PCR) PMID:27458428
- pcdh18b: (Larval:Day 4, RNA in situ) PMID:30165106
- pcgf5a: (Adult, RT-PCR) PMID:29985950
- pcgf5b: (Adult, RT-PCR) PMID:29985950
- pck1: (Adult, RT-PCR) PMID:32710562
- pcsk1: (Adult, RT-PCR) PMID:19332069
- pcsk2: (Adult, RT-PCR) PMID:19332069
- pde9aa: (Adult, RT-PCR) PMID:32826058
- pde9ac: (Adult, RT-PCR) PMID:32826058
- pdha1a: (Adult, RT-PCR) PMID:32710562
- per1b: (Larval:Day 5, RT-PCR) PMID:25544291
- per2: (Adult, nuclease protection assay) PMID:12799078; (Larval:Day 5, RT-PCR) PMID:25544291
- pfas: (Adult, RT-PCR) PMID:25714999
- pfklb: (Adult, RT-PCR) PMID:32710562
- pglyrp2: (Adult, RT-PCR) PMID:39888929
- pglyrp5: (Adult, RT-PCR) PMID:39888929; (Adult, RT-PCR) PMID:17296228
- pglyrp6: (Adult, RT-PCR) PMID:39888929
- pgr: (Adult, RT-PCR) PMID:19741205; (Adult, RT-PCR) PMID:19741208
- pgrmc1 (progesterone receptor membrane component 1): (Adult, RT-PCR) PMID:30319543
- pgrmc2: (Adult, RT-PCR) PMID:31301284
- pias4a: (Adult, RT-PCR) PMID:22345667
- pias4b: (Adult, RT-PCR) PMID:22345667
- pikfyve: (Adult, RT-PCR) PMID:18558518
- pink1: (Adult, RT-PCR) PMID:20600915; (Adult, RT-PCR) PMID:31824944; 2 more
- pinx1: (Adult, RT-PCR) PMID:18583067; (Adult, northern) PMID:18583067
- pklr: (Adult, RT-PCR) PMID:32710562
- pkz: (Adult, RT-PCR) PMID:18312693
- pla2g6 (phospholipase A2, group VI (cytosolic, calcium-independent)): (Adult, RT-PCR) PMID:29494608
- plce1: (Larval:Protruding-mouth, RNA in situ) PMID:19332147
- pnpo: (Adult, RT-PCR) PMID:31616300
- polg: (Adult, RT-PCR) PMID:33469036
- pomt1 (protein-O-mannosyltransferase 1): (Adult, RT-PCR) PMID:20466645
- pomt2: (Adult, RT-PCR) PMID:20466645
- pot1: (Adult, RT-PCR) PMID:28437249
- pparaa: (Adult, RT-PCR) PMID:32710562
- pparab: (Adult, RT-PCR) PMID:32710562
- ppargc1a: (Adult, RT-PCR) PMID:27856326; (Adult, RT-PCR) PMID:31824944
- ppat: (Adult, RT-PCR) PMID:25714999
- ppp2r3a: (Adult, RT-PCR) PMID:27845735
- prf1.1: (Adult, RT-PCR) PMID:26087843
- prf1.5: (Adult, RT-PCR) PMID:26087843
- prf1.6: (Adult, RT-PCR) PMID:26087843
- prkg1b (protein kinase cGMP-dependent 1b): (Adult, RT-PCR) PMID:30269816
- prkn: (Adult, RT-PCR) PMID:31824944; (Adult, RT-PCR) PMID:19439422
- prl2: (Adult, RT-PCR) PMID:19854191
- prmt1: (Adult, RT-PCR) PMID:21214862
- prmt5: (Adult, western) PMID:31533925
- prom1a (prominin 1a): (Adult, RT-PCR) PMID:20503380
- prrx1a: (Adult, expression assay) PMID:24486528
- prrx1b: (Adult, expression assay) PMID:24486528
- ptger1a: (Adult, RT-PCR) PMID:22617193; (Adult, RT-PCR) PMID:23892039
- ptger1b: (Adult, RT-PCR) PMID:22617193; (Adult, RT-PCR) PMID:23892039
- ptger1c: (Adult, RT-PCR) PMID:23892039
- ptger2a: (Adult, RT-PCR) PMID:23770421
- ptger2b: (Adult, RT-PCR) PMID:23770421
- ptger3: (Adult, RT-PCR) PMID:23892039
- ptger4b: (Adult, RT-PCR) PMID:23770421
- ptgfr: (Adult, RT-PCR) PMID:22617193
- ptgir: (Adult, RT-PCR) PMID:23770421
- ptgs1: (Adult, RT-PCR) PMID:12011329
- ptgs2a: (Adult, RT-PCR) PMID:12011329
- pth1a: (Adult, RT-PCR) PMID:24169558
- pth1b: (Adult, RT-PCR) PMID:24169558
- pth1r: (Adult, RT-PCR) PMID:25872007
- pth2ra: (Adult, RT-PCR) PMID:25872007
- pth3r: (Adult, RT-PCR) PMID:25872007
- ptmaa: (Adult, RT-PCR) PMID:26450176
- ptmab: (Adult, RT-PCR) PMID:26450176
- ptp4a3a: (Hatching:Long-pec, RNA in situ) PMID:26846972
- ptprja: (Pharyngula:Prim-15, RNA in situ) PMID:18835554; (Hatching:Long-pec, RNA in situ) PMID:18835554
- ptprjb.1 (protein tyrosine phosphatase receptor type Jb, tandem duplicate 1): (Hatching:Long-pec, RNA in situ) PMID:18835554; (Pharyngula:Prim-15, RNA in situ) PMID:18835554
- pycard: (Adult, RT-PCR) PMID:39916610; (Adult, RT-PCR) PMID:30150286
- pygl: (Adult, RT-PCR) PMID:20138234
- pygma: (Adult, RT-PCR) PMID:20138234
- pygmb: (Adult, RT-PCR) PMID:20138234
- pyya: (Adult, RT-PCR) PMID:23508731
- pyyb: (Adult, RT-PCR) PMID:23508731
- rack1 (receptor for activated C kinase 1): (Adult, RT-PCR) PMID:34252160
- rbbp4: (Adult, RT-PCR) PMID:29985950
- rbp7a: (Adult, RT-PCR) PMID:20398800
- rbp7b: (Adult, RT-PCR) PMID:20398800
- rca2.1: (Adult, RT-PCR) PMID:25452563; (Adult, RT-PCR) PMID:22252228
- rca2.2: (Adult, RT-PCR) PMID:22252228
- rgra: (Adult, expression assay) PMID:26450929
- rgrb: (Adult, expression assay) PMID:26450929
- rho: (Adult, expression assay) PMID:26450929
- rhot1a: (Adult, RT-PCR) PMID:31824944
- rhot2: (Adult, RT-PCR) PMID:31824944
- rigi (RNA sensor RIG-I): (Adult, RT-PCR) PMID:25265425
- ripk1l (receptor (TNFRSF)-interacting serine-threonine kinase 1, like): (Adult, RT-PCR) PMID:35981661
- ripor2: (Adult, RT-PCR) PMID:24687993; (Pharyngula:Prim-5, RNA in situ) PMID:24687993
- rln1: (Adult, RT-PCR) PMID:22671140
- rln3a: (Adult, RT-PCR) PMID:19780785
- rln3b (relaxin 3b): (Adult, RT-PCR) PMID:19780785
- rltgr: (Adult, RT-PCR) PMID:29044184
- rnaset2: (Adult, RT-PCR) PMID:19619322
- rnaset2l: (Adult, RT-PCR) PMID:19619322
- rnf2: (Adult, RT-PCR) PMID:29985950
- rnf41: (Segmentation:14-19 somites, RNA in situ) PMID:21596016; (Gastrula:Bud, RNA in situ) PMID:21596016
- rp2 (RP2 activator of ARL3 GTPase): (Adult, RT-PCR) PMID:19852809; (Adult, RT-PCR) PMID:21282572
- rpgra: (Adult, RT-PCR) PMID:19955120
- rpgrb: (Adult, RT-PCR) PMID:19955120; (Adult, RT-PCR) PMID:26431479
- rpl13a: (Adult, RT-PCR) PMID:20349143
- rrh: (Adult, expression assay) PMID:26450929
- rrm2: (Adult, RT-PCR) PMID:21887375
- rrm2b: (Adult, RT-PCR) PMID:21194559
- rspo1: (Adult, RT-PCR) PMID:20349143
- rtn1a (reticulon 1a): (Adult, RT-PCR) PMID:15858203
- rtn1b: (Adult, RT-PCR) PMID:15858203
- rtn3: (Adult, RT-PCR) PMID:15858203
- rtn4a: (Adult, RT-PCR) PMID:15858203; (Pharyngula:Prim-5, immunohistochemistry) PMID:24755266
- rtn4b: (Adult, RT-PCR) PMID:15858203
- rxfp1: (Adult, RT-PCR) PMID:21158758
- s100b: (Adult, RT-PCR) PMID:18275604
- s100s: (Adult, RT-PCR) PMID:18275604
- s100t: (Adult, RT-PCR) PMID:18275604
- sacs: (Adult, RT-PCR) PMID:23280630
- sap30l: (Adult, RT-PCR) PMID:22821512
- sat1a.1: (Adult, RT-PCR) PMID:23326562
- sat1a.2 (spermidine/spermine N1-acetyltransferase 1a, duplicate 2): (Adult, RT-PCR) PMID:23326562
- sat1b: (Adult, RT-PCR) PMID:23326562
- scd (stearoyl-CoA desaturase (delta-9-desaturase)): (Adult, RT-PCR) PMID:18593860; (Adult, RT-PCR) PMID:35252813
- scdb: (Adult, RT-PCR) PMID:18593860
- scn1ba: (Larval:Day 4, immunohistochemistry) PMID:17623064; (Larval:Protruding-mouth, immunohistochemistry) PMID:17623064; 3 more
- scn4ab: (Adult, RT-PCR) PMID:18784298
- selenbp1: (Adult, RT-PCR) PMID:29738878
- sema3aa: (Pharyngula:Prim-5, RNA in situ) PMID:10386838
- sema4d (sema domain, immunoglobulin domain (Ig), transmembrane domain (TM) and short cytoplasmic domain, (semaphorin) 4D): (Adult, RT-PCR) PMID:23466355
- septin15: (Larval:Day 4, immunohistochemistry) PMID:28341635
- shbg: (Adult, western) PMID:18483148; (Adult, immunohistochemistry) PMID:18483148
- shmt2: (Adult, RT-PCR) PMID:17664250
- shox: (Adult, RT-PCR) PMID:25483930
- si:ch211-156b7.4: (Hatching:Long-pec, RNA in situ) PMID:28455512
- si:ch211-246i5.4: (Adult, RT-PCR) PMID:25485542
- si:ch211-265g21.1: (Hatching:Long-pec, RNA in situ) PMID:28455512
- si:ch211-51c14.1: (Adult, RT-PCR) PMID:35616009
- siae: (Adult, RT-PCR) PMID:28922741
- sigmar1: (Larval:Day 4, RNA in situ) PMID:30165106
- sik1: (Adult, RNA-seq) PMID:34083748
- sinhcaf: (Adult, RT-PCR) PMID:35532311
- slbp: (Adult, RT-PCR) PMID:30185624
- slc12a10.1: (Adult, RT-PCR) PMID:19279294
- slc14a2: (Adult, western) PMID:19279128
- slc16a1b: (Adult, RT-PCR) PMID:19709642
- slc16a3b: (Adult, RT-PCR) PMID:19709642
- slc19a1 (solute carrier family 19 member 1): (Juvenile:Days 30-44, RT-PCR) PMID:38324257
- slc25a14: (Adult, RT-PCR) PMID:21464954
- slc25a27: (Adult, RT-PCR) PMID:21464954
- slc25a5: (Adult, RT-PCR) PMID:21281742
- slc26a3.1 (solute carrier family 26 member 3): (Adult, RT-PCR) PMID:19641131
- slc26a4: (Adult, RT-PCR) PMID:19641131
- slc26a6.1: (Adult, RT-PCR) PMID:19641131
- slc2a10: (Adult, RT-PCR) PMID:19458281
- slc2a11a: (Adult, RT-PCR) PMID:19458281
- slc2a11l: (Adult, RT-PCR) PMID:19458281
- slc2a12: (Adult, RT-PCR) PMID:19458281; (Adult, RT-PCR) PMID:25326603
- slc2a13b: (Adult, RT-PCR) PMID:19458281
- slc2a15b: (Adult, RT-PCR) PMID:19458281
- slc2a1a: (Adult, RT-PCR) PMID:19458281
- slc2a1b: (Adult, RT-PCR) PMID:19458281
- slc2a1l: (Adult, RT-PCR) PMID:19458281
- slc2a2: (Adult, RT-PCR) PMID:19776250; (Adult, RT-PCR) PMID:19458281; 2 more
- slc2a3a: (Adult, RT-PCR) PMID:19458281
- slc2a5: (Adult, RT-PCR) PMID:19458281
- slc2a6: (Adult, RT-PCR) PMID:19458281
- slc2a8 (solute carrier family 2 member 8): (Adult, RT-PCR) PMID:19458281
- slc2a9l1: (Adult, RT-PCR) PMID:19458281
- slc2a9l2: (Adult, RT-PCR) PMID:19458281
- slc39a7 (solute carrier family 39 member 7): (Adult, RT-PCR) PMID:22912764
- slc46a1: (Juvenile:Days 30-44, RT-PCR) PMID:38324257
- slc48a1a: (Adult, RT-PCR) PMID:30248094
- slc48a1b: (Adult, RT-PCR) PMID:30248094
- slc4a11: (Adult, RT-PCR) PMID:21123736
- slc4a1a (solute carrier family 4 member 1a (Diego blood group)): (Adult, RT-PCR) PMID:21123736
- slc4a4b: (Adult, RT-PCR) PMID:21123736
- slc8a4a: (Adult, RT-PCR) PMID:17915033; (Adult, RT-PCR) PMID:18971388
- smyhc1: (Pharyngula:Prim-5, RNA in situ) PMID:18480160; (Pharyngula:Prim-5, RNA in situ) PMID:31914689; 4 more
- socs4 (suppressor of cytokine signaling 4): (Adult, RT-PCR) PMID:35204004
- socs9: (Adult, RT-PCR) PMID:39334830
- sod1: (Adult, RT-PCR) PMID:20338232
- sod2: (Adult, RT-PCR) PMID:20338232
- sox11a: (Adult, RT-PCR) PMID:33061816
- sox11b: (Adult, RT-PCR) PMID:33061816
- sox9a: (Adult, RT-PCR) PMID:18590525
- spast: (Adult, RT-PCR) PMID:32315314
- spg11: (Larval:Day 4, RNA in situ) PMID:30165106; (Larval:Protruding-mouth, RNA in situ) PMID:30165106; 1 more
- spsb1: (Adult, RT-PCR) PMID:19184407
- srfa: (Adult, RT-PCR) PMID:18415940
- srpk3: (Pharyngula:Prim-5, RNA in situ) PMID:39073169
- st3gal1: (Adult, RT-PCR) PMID:25534026
- st3gal2: (Adult, RT-PCR) PMID:25534026
- st3gal3b: (Adult, RT-PCR) PMID:25534026
- st3gal5: (Adult, RT-PCR) PMID:25534026
- st3gal8: (Adult, RT-PCR) PMID:25534026
- stc1l: (Adult, RT-PCR) PMID:19073903
- sting1: (Adult, RT-PCR) PMID:32285982
- stub1: (Adult, RT-PCR) PMID:34630034
- suz12b: (Adult, RT-PCR) PMID:29985950
- tac3a: (Adult, RT-PCR) PMID:22580006; (Adult, RT-PCR) PMID:22689988
- tac3b: (Adult, RT-PCR) PMID:22580006; (Adult, RT-PCR) PMID:22689988
- tacr3a: (Adult, RT-PCR) PMID:22580006; (Adult, RT-PCR) PMID:22689988
- tacr3l: (Adult, RT-PCR) PMID:22580006
- tafazzin: (Adult, RT-PCR) PMID:29494608
- tars2: (Adult, RT-PCR) PMID:37454282
- tbxa2r: (Adult, RT-PCR) PMID:23892039
- tefa: (Adult, RT-PCR) PMID:9434145
- tent2: (Adult, RT-PCR) PMID:20859253
- terf1: (Adult, RT-PCR) PMID:28437249
- terf2: (Adult, RT-PCR) PMID:28437249
- terf2ip: (Adult, RT-PCR) PMID:28437249
- tert: (Juvenile:Days 45-89, RT-PCR) PMID:21347393; (Adult, RT-PCR) PMID:18157659; 1 more
- tesmin: (Adult, RT-PCR) PMID:35293264
- tet1: (Adult, RT-PCR) PMID:24396069
- tet2: (Adult, RT-PCR) PMID:24396069
- tfam: (Adult, RT-PCR) PMID:31824944
- tfeb: (Adult, RT-PCR) PMID:32686823
- tgm1l1: (Hatching:Long-pec, RNA in situ) PMID:21809079; (Hatching:Pec-fin, RNA in situ) PMID:21809079
- tgm2a: (Hatching:Pec-fin, RNA in situ) PMID:21809079; (Hatching:Long-pec, RNA in situ) PMID:21809079
- thraa: (Adult, western) PMID:26802880
- thrab: (Adult, western) PMID:26802880
- ticam1: (Adult, RT-PCR) PMID:18390719
- tinf2: (Adult, RT-PCR) PMID:28437249
- tlr21: (Adult, RT-PCR) PMID:24282308; (Adult, RT-PCR) PMID:22729906
- tlr22: (Adult, RT-PCR) PMID:22729906
- tlr9: (Adult, RT-PCR) PMID:24282308
- tm9sf1: (Adult, RT-PCR) PMID:20820770
- tm9sf2: (Adult, RT-PCR) PMID:20820770
- tm9sf3 (transmembrane 9 superfamily member 3): (Adult, RT-PCR) PMID:20820770
- tm9sf4: (Adult, RT-PCR) PMID:20820770
- tm9sf5: (Adult, RT-PCR) PMID:20820770
- tmem216: (Larval:Protruding-mouth, RNA in situ) PMID:32687549; (Adult, RT-PCR) PMID:32687549
- tmem218 (transmembrane protein 218): (Adult, RT-PCR) PMID:35137054
- tmem230a: (Adult, RT-PCR) PMID:28542953
- tmem38a: (Adult, RT-PCR) PMID:36755921
- tmem38b (transmembrane protein 38B): (Adult, RT-PCR) PMID:36755921
- tmem39b: (Adult, RT-PCR) PMID:36232766
- tmod1: (Larval:Days 7-13, immunohistochemistry) PMID:23413262
- tmsb: (Adult, RT-PCR) PMID:30703548
- tmtops2a: (Adult, expression assay) PMID:26450929
- tmtops2b (teleost multiple tissue opsin 2b): (Adult, expression assay) PMID:26450929
- tmtops3a: (Adult, expression assay) PMID:26450929
- tmtops3b: (Adult, expression assay) PMID:26450929
- tmtopsa: (Adult, expression assay) PMID:26450929
- tmtopsb: (Adult, expression assay) PMID:26450929
- tnfa: (Adult, RT-PCR) PMID:41439955; (Adult, RT-PCR) PMID:24269726
- tnfb: (Adult, RT-PCR) PMID:24269726
- tnnc1b: (Hatching:Long-pec, RNA in situ) PMID:23789100
- tnni2a.3: (Adult, RT-PCR) PMID:25583992
- tnni2b.2: (Adult, RT-PCR) PMID:25583992
- tnnt1 (troponin T type 1 (skeletal, slow)): (Hatching:Long-pec, RNA in situ) PMID:23789100
- tnnt3b: (Hatching:Long-pec, RNA in situ) PMID:23789100
- tor1: (Adult, RT-PCR) PMID:23028827
- tp53 (tumor protein p53): (Adult, RT-PCR) PMID:12859970
- tp53bp2a: (Adult, RT-PCR) PMID:24362258
- tp53bp2b: (Adult, RT-PCR) PMID:24362258
- tp63: (Adult, RT-PCR) PMID:12859970
- tpma: (Larval:Day 5, RNA in situ) PMID:37961805
- tpp1: (Adult, RT-PCR) PMID:28437249
- trim13: (Adult, RT-PCR) PMID:21789205
- trim25: (Adult, RT-PCR) PMID:42103230; (Adult, RT-PCR) PMID:21789205
- trim33: (Adult, RT-PCR) PMID:21789205
- trim3a: (Adult, RT-PCR) PMID:22300786
- trim54: (Adult, RT-PCR) PMID:21789205
- trim63a: (Adult, RT-PCR) PMID:37965068
- trpa1b: (Adult, RT-PCR) PMID:39587668
- tsga10: (Segmentation:14-19 somites, RNA in situ) PMID:32149372; (Juvenile:Days 45-89, RNA in situ) PMID:32149372
- tspo: (Adult, RT-PCR) PMID:19723704
- txndc12: (Adult, RT-PCR) PMID:30359749
- ubqln4: (Larval:Protruding-mouth, RNA in situ) PMID:30165106; (Larval:Day 4, RNA in situ) PMID:30165106
- ucp1 (uncoupling protein 1): (Adult, RT-PCR) PMID:21464954
- ucp2 (uncoupling protein 2): (Adult, RT-PCR) PMID:21464954
- ucp3: (Adult, RT-PCR) PMID:21464954
- ugt1a1 (UDP glucuronosyltransferase 1 family, polypeptide A1): (Adult, RT-PCR) PMID:24728488
- ugt1b1: (Adult, RT-PCR) PMID:24728488
- ugt1b2: (Adult, RT-PCR) PMID:24728488
- ugt1b7: (Adult, RT-PCR) PMID:24728488
- ugt2a1: (Adult, RT-PCR) PMID:24728488
- ugt2a2: (Adult, RT-PCR) PMID:24728488
- ugt2a5: (Adult, RT-PCR) PMID:24728488
- ugt5a5: (Adult, RT-PCR) PMID:24728488
- ugt5c3: (Adult, RT-PCR) PMID:24728488
- ugt5f1: (Adult, RT-PCR) PMID:24728488
- ugt5g1: (Adult, RT-PCR) PMID:24728488
- unc93b1: (Adult, RT-PCR) PMID:24282308
- usb1: (Adult, RT-PCR) PMID:26522474
- utrn: (Hatching:Long-pec, RNA in situ) PMID:18042440
- uts2r3: (Adult, RT-PCR) PMID:36736605
- valopa: (Adult, expression assay) PMID:26450929
- valopb: (Adult, expression assay) PMID:26450929
- vdra: (Adult, RT-PCR) PMID:23029160; (Adult, RT-PCR) PMID:28514663
- vdrb: (Adult, RT-PCR) PMID:23029160; (Adult, RT-PCR) PMID:28514663
- vhl: (Adult, RT-PCR) PMID:27777301
- vkorc1 (vitamin K epoxide reductase complex, subunit 1): (Adult, RT-PCR) PMID:25792234
- vkorc1l1: (Adult, RT-PCR) PMID:25792234
- wars1 (tryptophanyl-tRNA synthetase 1): (Pharyngula:Prim-5, RNA in situ) PMID:35815345
- wdr81: (Adult, RT-PCR) PMID:27390838
- wfs1a: (Adult, RT-PCR) PMID:34650143
- wfs1b: (Adult, RT-PCR) PMID:34650143
- wnt11: (Hatching:Long-pec, RNA in situ) PMID:31488837
- wsb1: (Adult, RT-PCR) PMID:18535746
- zfpl1: (Adult, RT-PCR) PMID:22210625
- zgc:100846: (Adult, RT-PCR) PMID:23720273
- zgc:113210: (Adult, RT-PCR) PMID:19693699
- znf219: (Adult, RT-PCR) PMID:24155663
- znf365 (zinc finger protein 365): (Adult, RT-PCR) PMID:29042450; (Adult, western) PMID:29042450
- zranb2: (Adult, RT-PCR) PMID:26740623
